left atrium (part 2 of 2)
Sus scrofa, TISSUES (Jensen lab), experiments channel; confidence from 1 to 5

The left atrium receives oxygenated blood back from the lungs and pumps it down into the left ventricle for relatively high-pressure delivery to the body.

Identifier: BTO:0001702
Parent terms: part of atrium
Aspect: BrendaTissueOBO

Genes annotated directly: confidence 1, Cardiac proteome, continued:
NAA16, NAA25, NAA30, NAA35, NAA38, NAA50, NAAA, NACAD, NACC1, NADK2, NAF1, NAGA, NAGK, NAGLU, NAMPT, NANS, NAP1L1, NAP1L4, NAPA, NAPG, NARS1, NARS2, NASP, NAT10, NAV1,
NAXD, NAXE, NBAS, NBN, NBR1, NCALD, NCAM1, NCBP1, NCBP2, NCBP3, NCCRP1, NCF1, NCF2, NCF4, NCK1, NCK2, NCKAP1, NCKAP1L, NCKAP5L, NCLN, NCOA1, NCOA2, NCOA3, NCOA5, NCOA6,
NCOA7, NCOR2, NCSTN, ND1, ND2, ND5, NDC1, NDE1, NDEL1, NDRG1, NDRG4, NDUFA1, NDUFA11, NDUFA3, NDUFA6, NDUFAB1, NDUFAF1, NDUFAF2, NDUFAF3, NDUFAF4, NDUFAF5, NDUFAF6, NDUFAF7, NDUFB1, NDUFB2,
NDUFB3, NDUFB7, NDUFB8, NDUFS4, NEB, NECAP1, NECAP2, NECTIN2, NECTIN3, NEDD1, NEDD4, NEDD4L, NEDD8, NEFL, NEFM, NEK1, NEK3, NEK4, NEK6, NEK7, NEK9, NELFA, NELFB, NELFCD, NELFE,
NEMF, NENF, NEO1, NEU1, NEU3, NEURL2, NEURL4, NEXN, NF1, NF2, NFAT5, NFATC1, NFATC2, NFIA, NFIB, NFIX, NFKB1, NFKBIA, NFKBIB, NFKBIE, NFS1, NFU1, NFX1, NFXL1, NFYB,
NFYC, NGDN, NGFR, NGLY1, NHEJ1, NHERF1, NHERF2, NHP2, NHSL1, NHSL2, NIBAN2, NID1, NID2, NIF3L1, NIFK, NIP7, NIPBL, NIPSNAP1, NIPSNAP3A, NISCH, NIT1, NKAP, NKIRAS1, NKIRAS2, NKX2-5,
NLE1, NLRX1, NMD3, NME1, NME3, NME6, NME7, NMI, NMNAT1, NMRAL1, NMT1, NOAZFP, NOB1, NOC2L, NOCT, NOL3, NOL9, NOLC1, NOP10, NOP2, NOP53, NOP56, NOP58, NOPCHAP1, NOS3,
NOSIP, NOSTRIN, NOTCH3, NOTCH4, NOVA2, NPC1, NPC2, NPEPL1, NPG1, NPL, NPLOC4, NPTN, NPY, NQO1, NQO2, NR2C2, NR2F2, NR3C1, NRAP, NRAS, NRBP1, NRF1, NRIP2, NRM, NRP1,
NRP2, NSD3, NSDHL, NSF, NSFL1C, NSRP1, NSUN2, NSUN4, NSUN5, NSUN6, NT5C, NT5C1A, NT5C2, NT5C3A, NT5DC1, NT5E, NTAN1, NTAQ1, NTMT1, NTPCR, NUB1, NUBP1, NUBP2, NUBPL, NUCB1,
NUCB2, NUCKS1, NUDC, NUDCD2, NUDCD3, NUDT1, NUDT12, NUDT13, NUDT14, NUDT15, NUDT16, NUDT17, NUDT18, NUDT19, NUDT2, NUDT21, NUDT3, NUDT4, NUDT5, NUDT6, NUFIP2, NUMA1, NUMB, NUMBL, NUP107,
NUP133, NUP153, NUP155, NUP160, NUP188, NUP205, NUP210, NUP214, NUP35, NUP37, NUP42, NUP43, NUP50, NUP54, NUP62, NUP85, NUP93, NUP98, NXF1, NXN, OARD1, OAS1, OAS2, OAT, OBP,
OBSL1, OCRL, ODF2, ODR4, OGA, OGFOD1, OGFOD2, OGFRL1, OGN, OGT, OLA1, OLFML1, OLFML2A, OLFML3, OLR1, OMA1, OPLAH, OPTN, ORAI1, ORC4, ORMDL3, OSBP, OSBPL11, OSBPL1A, OSBPL5,
OSBPL8, OSBPL9, OSGEP, OSGEPL1, OSTC, OSTF1, OTOG, OTUB1, OTUD4, OTUD6B, OTUD7B, OTULIN, OXA1L, OXNAD1, OXR1, OXSM, OXSR1, P2RX7, P3H1, P3H3, P3H4, P4HA1, P4HA2, PA2G4, PAAF1,
PABPC1, PABPN1, PACS1, PACSIN2, PADI2, PAF1, PAFAH1B1, PAFAH1B2, PAG1, PAICS, PAIP1, PAIP2, PAK1, PAK2, PAK4, PALLD, PALM, PALM2AKAP2, PALMD, PALS1, PALS2, PAM16, PANK2, PANK4, PAOX,
PAPLN, PAPOLA, PAPSS2, PAQR9, PARD3, PARD3B, PARP1, PARP14, PARP3, PARP4, PARP9, PARS2, PARVA, PARVB, PARVG, PATL1, PAXBP1, PAXIP1, PBDC1, PBLD, PBX1, PBXIP1, PC, PCBD1, PCBD2,
PCBP2, PCBP3, PCBP4, PCCA, PCDH1, PCDH12, PCDH7, PCDHGB1, PCF11, PCID2, PCIF1, PCK2, PCLO, PCM1, PCMTD1, PCNA, PCNP, PCOLCE, PCP4L1, PCSK1N, PCTPA, PCYOX1, PCYT1A, PDAP1, PDCD10,
PDCD2L, PDCD4, PDCD5, PDCL, PDCL3, PDE12, PDE2A, PDE3A, PDE3B, PDE4A, PDE4B, PDE4D, PDE5A, PDE6C, PDE6D, PDGFRB, PDIA2, PDIA5, PDK1, PDK2, PDK3, PDK4, PDLIM2, PDLIM3, PDLIM4,
PDP1, PDP2, PDPK1, PDPR, PDRG1, PDS5B, PDSS2, PDXK, PDZD11, PDZD8, PEA15, PEAK1, PEAR1, PECAM1, PECR, PEF1, PELO, PEPD, PERM1, PES1, PET100, PEX13, PEX14, PEX16, PEX19,
PEX3, PEX5, PEX6, PFAS, PFDN1, PFDN2, PFDN4, PFDN5, PFDN6, PFKFB2, PFKP, PFN2, PGAM5, PGD, PGGHG, PGGT1B, PGLS, PGLYRP1, PGLYRP2, PGM2, PGM2L1, PGM3, PGP, PGRMC1, PGRMC2,
PGS1, PHACTR2, PHACTR4, PHAX, PHC2, PHETA2, PHF10, PHF11, PHF12, PHF20L1, PHF23, PHF6, PHF8, PHGDH, PHKA1, PHKA2, PHKB, PHKG1, PHKG2, PHLDB1, PHOSPHO1, PHRF1, PHTF2, PHYH, PHYHD1,
PHYKPL, PI16, PI4K2A, PI4KA, PI4KB, PIAS1, PICK1, PIGN, PIGO, PIGS, PIGT, PIGU, PIH1D1, PIK3C2B, PIK3C3, PIK3CA, PIK3IP1, PIK3R1, PIK3R4, PIN1, PIN4, PIP4K2A, PIP4K2B, PIP4K2C, PIP4P1,
PIP5K1A, PIP5K1C, PIR, PISD, PITHD1, PITPNA, PITPNB, PITPNM1, PITPNM2, PITRM1, PJA1, PJA2, PKD2, PKIA, PKIG, PKN1, PKN2, PKP2, PLA2G4A, PLA2G6, PLA2G7, PLAA, PLAAT3, PLAT, PLBD2,
PLCB1, PLCB3, PLCB4, PLCD1, PLCD3, PLCD4, PLCG1, PLCG2, PLCL1, PLCL2, PLCXD3, PLD1, PLD3, PLD4, PLEK, PLEKHA1, PLEKHA2, PLEKHA5, PLEKHA6, PLEKHA7, PLEKHF1, PLEKHG3, PLEKHM2, PLEKHO1, PLEKHO2,
PLGRKT, PLIN1, PLIN3, PLIN5, PLK4, PLOD1, PLOD2, PLOD3, PLP2, PLPBP, PLPP1, PLPP3, PLPP6, PLPP7, PLS3, PLSCR4, PLXDC1, PLXNA3, PLXND1, PM20D1, PM20D2, PMF1, PML, PMM2, PMP2,
PMS1, PMVK, PNKP, PNN, PNOC, PNP, PNPLA2, PNPLA6, PNPLA8, PNPO, PNPT1, PODN, PODXL, POFUT1, POFUT2, POFUT4, POGLUT2, POGLUT3, POGZ, POLB, POLD1, POLD2, POLD3, POLDIP2, POLDIP3,
POLE3, POLL, POLR1A, POLR1B, POLR1C, POLR1D, POLR1E, POLR1F, POLR2A, POLR2B, POLR2C, POLR2D, POLR2E, POLR2F, POLR2G, POLR2H, POLR2I, POLR2J, POLR2K, POLR2M, POLR3A, POLR3B, POM121C, POMGNT1, PON1,
POPDC1, POPDC2, POR, POSTN, POU2F1, PPA1, PPA2, PPAN, PPCDC, PPCS, PPFIA1, PPFIA3, PPFIBP1, PPFIBP2, PPHLN1, PPIB, PPID, PPIE, PPIG, PPIH, PPIL1, PPIL2, PPIL3, PPIL4, PPIP5K1,
PPIP5K2, PPL, PPM1A, PPM1B, PPM1E, PPM1F, PPM1G, PPM1L, PPME1, PPOX, PPP1CA, PPP1CB, PPP1CC, PPP1R10, PPP1R12A, PPP1R12B, PPP1R12C, PPP1R13B, PPP1R13L, PPP1R14A, PPP1R14B, PPP1R14C, PPP1R1A, PPP1R2, PPP1R21,
PPP1R3A, PPP1R3D, PPP1R3F, PPP1R3G, PPP1R7, PPP1R8, PPP1R9B, PPP2CA, PPP2CB, PPP2R1B, PPP2R2A, PPP2R5A, PPP2R5B, PPP2R5C, PPP2R5D, PPP2R5E, PPP3CA, PPP3CB, PPP3R1, PPP4R1, PPP4R2, PPP4R3A, PPP5C, PPP6C, PPP6R1,
PPP6R2, PPP6R3, PPT1, PPTC7, PPWD1, PQBP1, PRCC, PRCP, PRDX4, PRDX5, PREB, PREP, PREPL, PRKAA1, PRKAA2, PRKAB1, PRKAB2, PRKAG1, PRKAG2, PRKAG3, PRKAR1B, PRKCA, PRKCD, PRKCE, PRKCSH,
PRKD2, PRKD3, PRKDC, PRKG1, PRKN, PRKRA, PRMT1, PRMT3, PRMT5, PRMT9, PRNP, PROB1, PROC, PROCR, PROS1, PROX1, PRP4K, PRPF18, PRPF19, PRPF3, PRPF31, PRPF39, PRPF4, PRPF40A, PRPF40B,
PRPF6, PRPF8, PRPH, PRPS1, PRPSAP1, PRPSAP2, PRR14, PRR15, PRRC1, PRRC2A, PRRC2B, PRRC2C, PRRX1, PRSS23, PRSS55, PRTN3, PRUNE1, PRXL2A, PRXL2B, PSAP, PSAT1, PSEN1, PSIP1, PSMA2, PSMA3,
PSMA4, PSMA8, PSMB1, PSMB3, PSMB4, PSMB6, PSMB7, PSMC1, PSMC2, PSMC5, PSMD1, PSMD11, PSMD12, PSMD13, PSMD14, PSMD3, PSMD4, PSMD5, PSMD6, PSMD7, PSMD8, PSMD9, PSME2, PSME3, PSME4,
PSMF1, PSMG2, PSMG3, PSMG4, PSPC1, PSPH, PTAR1, PTBP1, PTBP2, PTBP3, PTCD2, PTCD3, PTDSS1, PTEN, PTER, PTGES3, PTGFRN, PTGIS, PTGR1, PTGR2, PTGS1, PTK7, PTMA, PTMS, PTP4A1,
PTPA, PTPMT1, PTPN1, PTPN11, PTPN12, PTPN14, PTPN2, PTPN21, PTPN23, PTPN6, PTPN9, PTPRA, PTPRC, PTPRCAP, PTPRD, PTPRG, PTPRJ, PTPRK, PTPRM, PTPRO, PTPRS, PTPRU, PTRH1, PTRH2, PTS,
PTX3, PUF60, PUM1, PUM2, PUM3, PURA, PURG, PUS1, PUS7, PUSL1, PWP1, PWWP3A, PXDN, PXK, PYCARD, PYCR2, PYM1, PYROXD1, PYROXD2, PYURF, QKI, QRICH1, QRICH2, QSOX1, QTMAN,
QTRT1, R3HCC1L, R3HDM2, RAB10, RAB11FIP2, RAB11FIP3, RAB11FIP5, RAB13, RAB14, RAB17, RAB18, RAB20, RAB22A, RAB23, RAB24, RAB27A, RAB28, RAB2A, RAB2B, RAB31, RAB33B, RAB35, RAB39A, RAB3A, RAB3D,
RAB3GAP1, RAB3GAP2, RAB3IL1, RAB3IP, RAB40B, RAB42, RAB44, RAB4A, RAB4B, RAB5A, RAB6A, RAB7A, RAB8A, RAB8B, RAB9A, RAB9B, RABAC1, RABEP1, RABEP2, RABEPK, RABGAP1, RABGAP1L, RABGEF1, RABGGTA, RABIF,
RABL3, RABL6, RAC2, RAD17, RAD21, RAD23A, RAD23B, RAD50, RAD51AP2, RAE1, RAF1, RAI14, RALA, RALB, RALBP1, RALGAPA1, RALGAPB, RALY, RAMAC, RANBP1, RANBP10, RANBP3, RANBP6, RANBP9, RANGAP1,
RANGRF, RAP1A, RAP1GAP2, RAP1GDS1, RAP2C, RAPGEF1, RAPGEF2, RAPGEF3, RAPH1, RARRES2, RARS1, RARS2, RASA1, RASA3, RASAL1, RASAL2, RASGRP2, RASIP1, RASSF8, RB1CC1, RBBP4, RBBP5, RBBP6, RBBP7, RBBP9,
RBFA, RBFOX2, RBIS, RBKS, RBM10, RBM12B, RBM14, RBM15, RBM17, RBM19, RBM22, RBM24, RBM25, RBM26, RBM27, RBM3, RBM38, RBM39, RBM42, RBM4B, RBM5, RBM7, RBM8A, RBMS1, RBMS2,
RBMX, RBP1, RBP4, RBP7, RBPJ, RBPMS, RBPMS2, RBSN, RCBTB2, RCC1, RCC1L, RCC2, RCCD1, RCHY1, RCN1, RCN2, RCN3, RCOR1, RCSD1, RDH11, RDH14, RDX, RECK, RECQL, REEP1,
REEP2, REEP3, REL, RELA, RELCH, RELL1, REM1, RENBP, REPS1, RER1, RERG, RETN, RETREG1, RETREG3, RETSAT, REX1BD, RFC2, RFC3, RFC4, RFESD, RFK, RFLNB, RFTN1, RFTN2, RFX1,
RFX5, RGCC, RGL2, RGMA, RGMB, RGN, RGPD4, RGS10, RGS12, RGS6, RGS7, RHAG, RHBDF1, RHEB, RHOA, RHOB, RHOC, RHOG, RHOQ, RHOT1, RHPN2, RIC3, RIC8A, RICTOR, RIDA,
RIGI, RILP, RILPL1, RILPL2, RIN2, RIN3, RING1, RINT1, RIOK1, RIOK3, RIPK1, RIPK2, RIPOR1, RIT1, RMDN1, RMDN3, RMND1, RMND5A, RNASEH1, RNASEH2A, RNASEH2B, RNASEH2C, RNASET2, RND3, RNF11,
RNF113A, RNF114, RNF115, RNF123, RNF146, RNF2, RNF20, RNF207, RNF214, RNF25, RNF40, RNF41, RNF5, RNF7, RNH1, RNLS, RNMT, ROCK1, ROCK2, ROMO1, RORA, RP2, RPA1, RPA2, RPA3,
RPAP1, RPAP2, RPAP3, RPF2, RPIA, RPL10A, RPL10L, RPL11, RPL12, RPL13, RPL14, RPL17-C18orf32, RPL18A, RPL19, RPL21, RPL22, RPL22L1, RPL23, RPL24, RPL26, RPL26L1, RPL27, RPL27A, RPL29, RPL30,
RPL32, RPL34, RPL35, RPL37, RPL38, RPL7L1, RPLP1, RPN2, RPP30, RPP38, RPRD1A, RPRD1B, RPRD2, RPS11, RPS12, RPS13, RPS15, RPS17, RPS18, RPS19, RPS2, RPS20, RPS21, RPS23, RPS24,
RPS25, RPS27, RPS27L, RPS28, RPS29, RPS3, RPS5, RPS6, RPS6KA1, RPS6KA3, RPS6KA4, RPS6KA5, RPS6KA6, RPS6KB1, RPS6KB2, RPS8, RPTOR, RPUSD3, RRAD, RRAGA, RRAGC, RRAS, RRBP1, RRM1, RRM2B,
RRP12, RRP15, RRP1B, RRP8, RRS1, RSAD2, RSBN1, RSC1A1, RSL1D1, RSRC2, RTCA, RTF1, RTF2, RTKN, RTN3, RTN4IP1, RTRAF, RUFY1, RUFY2, RUFY3, RUVBL1, RUVBL2, RWDD1, RWDD4, RXRB,
RXRG, RXYLT1, RYBP, S100A10, S100A11, S100A12, S100A14, S100A4, S100A6, S100A8, S100A9, SAA2, SAA4, SAAL1, SACK1G, SACM1L, SACS, SAE1, SAFB, SAFB2, SAMD4A, SAMD4B, SAMHD1, SAMM50, SAP130,
SAP18, SAP30BP, SAP30L, SAR1A, SAR1B, SARAF, SARM1, SARNP, SARS1, SARS2, SART1, SART3, SASH1, SASS6, SAT2, SAV1, SBDS, SBF1, SBF2, SBK2, SBSN, SCAF1, SCAF11, SCAF4, SCAF8,
SCAMP1, SCAMP2, SCAMP3, SCAPER, SCARA5, SCARB1, SCARB2, SCARF1, SCCPDH, SCFD1, SCFD2, SCG3, SCIN, SCLY, SCN3A, SCN5A, SCN7A, SCO1, SCO2, SCPEP1, SCRN2, SCRN3, SCYL1, SCYL2, SCYL3,
SDC2, SDC3, SDC4, SDCBP, SDE2, SDF2, SDF4, SDHAF2, SDHAF3, SDHC, SDHD, SDR39U1, SEC11A, SEC11C, SEC13, SEC22B, SEC23A, SEC23B, SEC23IP, SEC24A, SEC24B, SEC24C, SEC24D, SEC31A, SEC31B,
SEC61A1, SEC61B, SEC61G, SEC62, SEC63, SECISBP2, SECISBP2L, SEL1L, SELENOF, SELENOI, SELENOK, SELENOM, SELENON, SELENOO, SELENOP, SELENOS, SEMA3C, SEMA4C, SEMA7A, SENP8, SEPHS1, SEPSECS, SEPTIN10, SEPTIN11, SEPTIN2,
SEPTIN4, SEPTIN5, SEPTIN6, SEPTIN8, SEPTIN9, SERAC1, SERBP1, SERF2, SERINC1, SERPINA5, SERPINA6, SERPINA7, SERPINB1, SERPINB10, SERPINB2, SERPINB6, SERPINB8, SERPINB9, SERPIND1, SERPINE2, SERPINF1, SERPING1, SERPINH1, SESN1, SESN2,
SESTD1, SET, SETBP1, SETD1A, SETD3, SETD7, SETD9, SETX, SF3A1, SF3A3, SF3B1, SF3B2, SF3B3, SF3B4, SF3B6, SFI1, SFRP1, SFSWAP, SFT2D3, SFXN1, SFXN3, SFXN4, SFXN5, SGCA, SGCD,
SGCE, SGCG, SGF29, SGPL1, SGPP1, SGSH, SGTA, SH3BGR, SH3BGRL, SH3BP1, SH3BP5L, SH3D19, SH3GL1, SH3GL2, SH3GLB1, SH3GLB2, SH3KBP1, SH3PXD2A, SH3PXD2B, SH3RF1, SH3RF2, SH3RF3, SHARPIN, SHC1, SHD,
SHE, SHFL, SHOC2, SHPK, SHTN1, SIAE, SIKE1, SIN3A, SIN3B, SIPA1, SIRPA, SIRT1, SIRT2, SIRT3, SIRT4, SIRT5, SIRT6, SKAP2, SKIC2, SKIC3, SKIC8, SLA-11, SLA-2, SLA-6, SLA-DMA,
SLA-DQA, SLA-DQB1, SLA-DRB1, SLA2, SLAIN2, SLC12A2, SLC12A4, SLC12A7, SLC16A1, SLC16A7, SLC20A2, SLC22A3, SLC25A1, SLC25A15, SLC25A20, SLC25A21, SLC25A22, SLC25A24, SLC25A25, SLC25A29, SLC25A31, SLC25A40, SLC25A44, SLC25A46, SLC25A5,
SLC27A1, SLC27A4, SLC29A1, SLC2A3, SLC2A4, SLC30A1, SLC30A9, SLC35B2, SLC35D2, SLC35F6, SLC39A14, SLC3A2, SLC44A1, SLC44A2, SLC4A1, SLC4A1AP, SLC4A2, SLC4A3, SLC4A7, SLC6A2, SLC6A4, SLC8A1, SLC8A2, SLC9A1, SLC9A6,
SLC9A9, SLIRP, SLIT3, SLITRK5, SLK, SLMAP, SLTM, SLU7, SLX9, SMAD1, SMAD2, SMAD3, SMAD4, SMAD5, SMAP1, SMAP2, SMARCA2, SMARCA4, SMARCA5, SMARCB1, SMARCC1, SMARCC2, SMARCD1, SMARCD2, SMARCD3,
SMARCE1, SMC1A, SMC3, SMC4, SMCHD1, SMCR8, SMG7, SMG8, SMG9, SMIM11, SMIM26, SMIM8, SMN1, SMNDC1, SMOC1, SMPD1, SMPD2, SMPD4, SMPDL3A, SMPDL3B, SMS, SMTN, SMTNL2, SMU1, SMUG1,
SMYD2, SMYD4, SMYD5, SNAP23, SNAP25, SNAP29, SNAP47, SNAP91, SNAPIN, SNCA, SND1, SNF8, SNRNP200, SNRNP27, SNRNP40, SNRNP70, SNRPA, SNRPA1, SNRPC, SNRPD1, SNRPD2, SNRPE, SNRPF, SNRPG, SNTA1,
SNTB1, SNTB2, SNU13, SNUPN, SNW1, SNX1, SNX12, SNX14, SNX15, SNX16, SNX17, SNX2, SNX21, SNX24, SNX27, SNX3, SNX30, SNX32, SNX5, SNX9, SOD1, SOD3, SON, SORBS1, SORBS2,
SORBS3, SORD, SORT1, SOS1, SP1, SPAG9, SPARC, SPARCL1, SPART, SPAST, SPATA20, SPATS2L, SPCS1, SPCS2, SPCS3, SPECC1L, SPG7, SPIN3, SPINDOC, SPN, SPNS1, SPON1, SPOUT1, SPP1, SPP2,
SPPL2A, SPRYD4, SPRYD7, SPTA1, SPTBN1, SPTLC1, SPTLC2, SPTY2D1, SQLE, SQOR, SQSTM1, SRBD1, SRC, SREK1IP1, SRF, SRFBP1, SRGAP2, SRGN, SRI, SRM, SRP19, SRP54, SRP68, SRP72, SRP9,
SRPK2, SRPK3, SRPRA, SRPX, SRRM2, SRRT, SRSF1, SRSF10, SRSF11, SRSF12, SRSF2, SRSF4, SRSF5, SRSF6, SRSF7, SRSF9, SS18, SSB, SSBP1, SSBP3, SSH3, SSPN, SSR1, SSR3, SSR4,
SSRP1, SSU72, STAB1, STAG2, STAM, STAM2, STAMBP, STAMBPL1, STARD10, STARD3, STARD5, STARD7, STAT1, STAT2, STAT3, STAT5A, STAT5B, STAU1, STAU2, STBD1, STC2, STIM1, STIM2, STING1, STK10,
STK11, STK24, STK25, STK26, STK3, STK38, STK38L, STK39, STK4, STMN1, STMN2, STN1, STOM, STOML2, STOX1, STRADB, STRAP, STRBP, STRIP1, STRIP2, STRN, STRN3, STRN4, STT3A, STT3B,
STUB1, STUM, STX10, STX11, STX12, STX16-NPEPL1, STX17, STX18, STX2, STX4, STX5, STX6, STX7, STXBP1, STXBP2, STXBP3, STXBP4, STXBP6, STYXL2, SUDS3, SUGCT, SUGP2, SUGT1, SULF2, SULT1A3,
SUMF1, SUMF2, SUMO2, SUMO3, SUN1, SUN2, SUOX, SUPT4H1, SUPT5H, SUPT6H, SUPV3L1, SURF4, SUZ12, SVIL, SWAP70, SYAP1, SYDE1, SYF2, SYMPK, SYN1, SYN2, SYNC, SYNCRIP, SYNE2, SYNE3,
SYNJ1, SYNJ2BP, SYNM, SYNPO2, SYNPO2L, SYNRG, SYT1, SYT10, SZRD1, TAB1, TAB2, TACC1, TACC2, TACO1, TADA3, TAF1, TAF10, TAF15, TAF2, TAF4, TAF7, TAF9B, TAGLN3, TALDO1, TAMM41,
TANC1, TANC2, TANGO2, TAOK1, TAOK2, TAOK3, TAP1, TAPT1, TARBP1, TARBP2, TARDBP, TARS1, TARS2, TARS3, TASOR, TATDN1, TATDN3, TAX1BP3, TBC1D1, TBC1D10A, TBC1D10B, TBC1D13, TBC1D15, TBC1D17, TBC1D20,
TBC1D22B, TBC1D24, TBC1D5, TBC1D8, TBC1D8B, TBC1D9B, TBCA, TBCB, TBCD, TBCE, TBCK, TBL1XR1, TBL2, TBX20, TBX5, TCAF1, TCAIM, TCAP, TCEA1, TCEA3, TCEAL1, TCEAL3, TCEAL4, TCERG1, TCF25,
TCF4, TCIRG1, TCN1, TCOF1, TCP11L1, TDP2, TDRD3, TDRD9, TDRKH, TEAD1, TEAD4, TECPR2, TECR, TECRL, TECTA, TEFM, TEK, TELO2, TENM2, TENM3, TEP1, TERF1, TERF2, TERF2IP, TES,
TESC, TESK1, TEX10, TEX2, TEX264, TF, TFAM, TFB1M, TFCP2L1, TFEB, TFG, TFIP11, TFRC, TGFBR2, TGFBRAP1, TGM3, TGS1, THAP11, THBD, THBS1, THBS3, THBS4, THEMIS2, THNSL1, THNSL2,
THOC1, THOC2, THOC3, THOC6, THOC7, THOP1, THRA, THRAP3, THRB, THSD7A, THUMPD1, THUMPD2, THUMPD3, THY1, THYN1, TIAL1, TIE1, TIGAR, TIMCC, TIMM10B, TIMM17B, TIMM21, TIMM22, TIMM29, TIMM50,
TIMM8A, TIMM8B, TIMP2, TIMP3, TINAGL1, TIPE3, TIPRL, TJAP1, TJP1, TJP2, TKFC, TLK1, TLK2, TLN2, TLNRD1, TLR2, TLR3, TM2D2, TM9SF3, TM9SF4, TMA16, TMA7, TMBIM6, TMCO1, TMCO6,
TMED1, TMED10, TMED2, TMED3, TMED4, TMED5, TMED7, TMED9, TMEM100, TMEM106B, TMEM109, TMEM115, TMEM120A, TMEM120B, TMEM126A, TMEM126B, TMEM141, TMEM143, TMEM177, TMEM186, TMEM201, TMEM205, TMEM214, TMEM223, TMEM230,
TMEM242, TMEM245, TMEM258, TMEM263, TMEM35A, TMEM38A, TMEM38B, TMEM40, TMEM41B, TMEM43, TMEM65, TMEM70, TMEM9B, TMF1, TMLHE, TMOD2, TMOD3, TMSB10, TMSB15C, TMTC3, TMUB1, TMUB2, TMX1, TMX2, TMX3,
TMX4, TNFAIP8, TNFSF11, TNIK, TNIP1, TNIP2, TNK2, TNNT1, TNPO1, TNPO3, TNRC6B, TNS1, TNS2, TNS3, TNXB, TOE1, TOM1L1, TOMM20, TOMM22, TOMM40, TOMM40L, TOMM6, TOMM7, TOMM70, TOP1,
TOP2B, TOP3B, TOR1A, TOR1AIP1, TOR1AIP2, TP53BP1, TP53BP2, TP53I11, TP53RK, TPD52, TPK1, TPMT, TPP1, TPP2, TPPP, TPPP3, TPR, TPRG1L, TPRKB, TPST1, TRA2A, TRA2B, TRABD, TRADD, TRAF2,
TRAF6, TRAFD1, TRAK1, TRAK2, TRAM1, TRAP1, TRAPPC11, TRAPPC12, TRAPPC13, TRAPPC2B, TRAPPC2L, TRAPPC4, TRAPPC5, TRAPPC6B, TRAPPC8, TRAPPC9, TRDN, TREX1, TRIAP1, TRIM2, TRIM21, TRIM23, TRIM25, TRIM26, TRIM3,
TRIM32, TRIM33, TRIM4, TRIM47, TRIM52, TRIM55, TRIM59, TRIM63, TRIM65, TRIM68, TRIM72, TRIO, TRIOBP, TRIP10, TRIP11, TRIP12, TRIP4, TRIP6, TRIR, TRMT1, TRMT10A, TRMT10C, TRMT112, TRMT1L, TRMT2A,
TRMT5, TRMT6, TRMT61B, TRMT9B, TRMU, TRNT1, TRPT1, TRPV2, TRRAP, TSC1, TSC2, TSC22D2, TSC22D3, TSC22D4, TSFM, TSG101, TSLIG1, TSLIG3A, TSLIG3B, TSLIG3C, TSN, TSNAX, TSPAN14, TSPAN31, TSTD1,
TSTD3, TTC1, TTC21A, TTC21B, TTC27, TTC28, TTC33, TTC38, TTC4, TTC5, TTC7B, TTC9C, TTI2, TTL, TTLL12, TTR, TUBA8, TUBB1, TUBB2B, TUBB4A, TUBG2, TUBGCP2, TUBGCP3, TUBGCP4, TUBGCP6,
TUSC3, TUT1, TVP23C, TWF1, TWF2, TWSG1, TXLNB, TXLNG, TXN2, TXNDC12, TXNDC15, TXNDC17, TXNDC9, TXNIP, TXNL1, TXNL4A, TXNRD1, TXNRD2, TXNRD3, TYW1, TYW5, U2AF1L4, U2SURP, UACA, UAP1,
UBA3, UBA5, UBA6, UBA7, UBAP1, UBAP2, UBAP2L, UBE2A, UBE2B, UBE2D4, UBE2F, UBE2G2, UBE2H, UBE2I, UBE2J1, UBE2J2, UBE2K, UBE2L3, UBE2L6, UBE2O, UBE2Q1, UBE2V1, UBE2V2, UBE2Z, UBE3A,
UBE3B, UBE3C, UBE4A, UBE4B, UBFD1, UBL5, UBL7, UBLCP1, UBP1, UBQLN1, UBQLN4, UBR1, UBR2, UBR3, UBR4, UBR5, UBTD2, UBTF, UBXN1, UBXN2B, UBXN4, UBXN6, UBXN7, UCHL1, UCHL3,
UCHL5, UCK1, UEVLD, UFC1, UFD1, UFL1, UFM1, UFSP2, UGDH, UGGT1, UGP2, UIMC1, ULK3, UMPS, UNC45A, UNG, UNK, UPF2, UPF3B, UPRT, UQCC1, UQCC2, UQCC3, UQCR10, URGCP,
URI1, URM1, UROD, UROS, USE1, USF1, USF2, USHBP1, USO1, USP10, USP11, USP13, USP14, USP15, USP16, USP19, USP2, USP20, USP24, USP25, USP28, USP3, USP30, USP39, USP4,
USP40, USP46, USP47, USP48, USP5, USP7, USP8, USP9X, UTP20, UTRN, UVRAG, UXS1, VAC14, VAMP2, VAMP3, VAMP4, VAMP5, VAMP7, VAMP8, VAPA, VARS1, VARS2, VASN, VAT1, VAT1L,
VAV1, VAV2, VBP1, VCAM1, VCF1, VCPIP1, VEGFA, VEGFB, VEZF1, VGLL4, VIPAS39, VIRMA, VLDLR, VMA12, VMA21, VMA22, VMP1, VPS11, VPS13A, VPS13C, VPS13D, VPS16, VPS18, VPS26A, VPS26B,
VPS26C, VPS28, VPS29, VPS33A, VPS35, VPS36, VPS37A, VPS37B, VPS37C, VPS39, VPS41, VPS45, VPS4A, VPS4B, VPS50, VPS51, VPS52, VPS53, VPS72, VPS8, VPS9D1, VRK1, VRK2, VSIG4, VSNL1,
VSTM4, VTA1, VTI1A, VTI1B, VTN, VWA1, VWA5A, VWA8, VWF, WAC, WAPL, WARS1, WARS2, WASF2, WASF3, WASHC1, WASHC3, WASHC4, WASHC5, WASL, WBP11, WBP2, WDFY1, WDFY4, WDR11,
WDR12, WDR13, WDR18, WDR20, WDR26, WDR33, WDR35, WDR36, WDR37, WDR4, WDR41, WDR45, WDR47, WDR48, WDR5, WDR55, WDR59, WDR64, WDR7, WDR70, WDR73, WDR74, WDR77, WDR81, WDR82,
WDR91, WDTC1, WFDC1, WIPF1, WIPF3, WIPI1, WIPI2, WIZ, WNK1, WRNIP1, WTAP, WWP2, WWTR1, XAB2, XDH, XIAP, XPA, XPC, XPNPEP1, XPNPEP2, XPO1, XPO4, XPO5, XPO7, XRCC1,
XRCC5, XRCC6, XRN1, XRN2, XYLB, YAP1, YARS1, YARS2, YBX1, YBX2, YBX3, YEATS4, YIF1A, YIF1B, YIPF3, YIPF5, YIPF6, YKT6, YLPM1, YOD1, YPEL5, YTHDC2, YTHDF2, ZBP1, ZBTB20,
ZBTB22, ZBTB40, ZBTB47, ZC2HC1A, ZC3H11A, ZC3H13, ZC3H14, ZC3H15, ZC3H4, ZC3H6, ZC3H7A, ZC3H8, ZC3HAV1, ZC3HC1, ZCCHC24, ZCCHC8, ZDHHC5, ZEB1, ZEB2, ZER1, ZFAND1, ZFAND2B, ZFAND6, ZFP14, ZFP36L2,
ZFP62, ZFPL1, ZFR, ZFTRAF1, ZFX, ZFYVE1, ZFYVE16, ZFYVE19, ZFYVE21, ZFYVE26, ZFYVE9, ZGPAT, ZHX2, ZMAT2, ZMIZ1, ZMPSTE24, ZMYM4, ZMYND8, ZNF143, ZNF146, ZNF148, ZNF207, ZNF22, ZNF232, ZNF24,
ZNF318, ZNF326, ZNF384, ZNF428, ZNF511, ZNF512, ZNF594, ZNF598, ZNF629, ZNF638, ZNF691, ZNF703, ZNF706, ZNF768, ZNF777, ZNF787, ZNF830, ZNFX1, ZNG1, ZNRD2, ZPR1, ZRANB2, ZSCAN4, ZSWIM8, ZW10,
ZYX

Genes annotated directly: confidence 5, Cardiac proteome (9):
- MYH7 (myosin heavy chain 7)
- ACTC1 (actin alpha cardiac muscle 1)
- ACO2 (aconitase 2)
- TF-2
- PKM (pyruvate kinase M1/2)
- ALB (albumin)
- ATP5F1A (ATP synthase F1 subunit alpha)
- ATP5F1B (ATP synthase F1 subunit beta)
- MYBPC3 (myosin binding protein C3)

Genes annotated directly: confidence 2, Cardiac proteome (346):
PAM, ITIH3, BCAT2, NDUFS5, KPNB1, MAOB, DHRS4, ALDH3A2, NCL, TUBB, SNRPD3, SLC25A12, CALU, SLC25A11, HSDL2, MLIP, COMT, COX4I1, A2M, MAP4, HNRNPK, GSTK1, TKT, H2AX, AASS,
GDI2, IARS2, ANXA11, CCT7, NDRG2, ACTN2, NDUFA8, CAT, ITIH4, TNNI1, SELENBP1, FKBP1A, ATP5IF1, RPS7, SERPINA1, OBSCN, FGB, UQCRQ, EEF1G, CANX, HINT1, EIF3A, COXFA4, ELOB, COPA,
FABP5, NDUFB10, NDUFS7, PDCD6IP, AHSG, MYH1, HSPA4, PLG, ALDH9A1, YWHAG, ATP5ME, SERPINA3-2, DBI, ST13, TXN, AK2, ATP8, LDHA, NDUFV2, NME2, SOD2, RTN4, LAMC1, FHL1, CPT1B,
KGD4, CYB5R3, NIT2, DARS1, ALDH7A1, NDUFA12, TAGLN2, TAGLN, VDAC3, RPS4X, A1BG, C11orf1, MYH11, FERMT2, ISOC2, BCAP31, A0A287BQU9_PIG, TMSB4X, HNRNPA2B1, REEP5, ETFDH, ACTA1, ESD, KLF13, GLUD1,
CALR, LRPPRC, COQ9, ACTN4, UNC45B, DPYSL3, ALDH6A1, FGG, DECR1, TCP1, BCS1L, PCCB, CTNNA1, RTCB, CCT4, JUP, COL6A2, A0A5G2QBT0_PIG, PDLIM5, RPLP2, FBLN5, PPP2R1A, ADHFE1, NDUFA13, ENO1,
GC, NDUFS6, NPPA, PTGES2, ABHD11, CFL2, CCT8, ACOT13, DSP, PSME1, GPD1L, NDUFB4, RAB1A, TPM4, CRAT, TUBA1A, LMNB1, QDPR, ATM, EHD1, LONP1, ATP5MG, LOC106504547, PPIF, MCEE,
COQ6, COX6A2, NDUFA2, RPS3A, SERPINC1, CCT3, CLTC, NRDC, EHD4, NDUFS2, EPRS1, COQ8A, CAVIN2, TGFBI, CKB, EIF4A2, HRG, MYL2, PGAM2, LGALS1, NACA, CCT5, RPL5, GYS1, RAN,
NDUFA5, DCN, YWHAH, GANAB, NDUFV3, PCMT1, NDUFB6, PRKAR2A, ITGB1, ADH5, GPD2, PCBP1, LOC102165761, CKAP4, PDIA6, RPL15, HSP90AA1, NDUFS3, NDUFB11, C4A, HMGCL, STIP1, PDIA4, FAM162A, SPR,
VAPB, NCEH1, GSTZ1, PGM5, MVP, SPTB, ANXA1, RACK1, PFKL, HPX, KTN1, HMGB1, PSMA5, ANK3, PFN1, FGD4, PSMA1, NDUFB5, ATP5MF, CCT6A, PABPC4, LTA4H, NUTF2, PACSIN3, A0A287ATV8_PIG,
RPL18, CPT2, CP, A0A286ZUD7_PIG, SMYD1, AKR1B1, MCCC1, PRDX2, ILK, PRORP, COX2, TIMM44, NONO, LUM, UBE2N, PYGL, PHB2, ACADS, RPN1, CALD1, ATP5F1E, RPL7, PRELP, NHLRC2, F1STC2_PIG,
PRDX1, FGA, RPL6, HNRNPA1, HNRNPA3, TST, PDHX, HIBADH, PFKM, RPS9, VCAN, RPL4, SEPTIN7, RPL3, FSCN1, CHCHD3, NES, ALDH4A1, CAP1, OPA1, PRKAR1A, DMD, CCT2, RPL8, ALDH5A1,
HNRNPM, EEF1D, EZR, LOC100524873, NDUFA10, PARK7, NPEPPS, ACY1, GPT, SUCLG1, AKR1A1, COX7A1, RPS16, SLC25A13, PZP, H1-3, GYG1, CFB, EHD2, GDI1, HSD17B10, EPB41L3, PRKACA, HP, MAP1B,
AHCY, AK3, BCAM, APOOL, RPS27A, MRM1, NDUFB9, CALM3, ACOT6, CAPN1, DHX9, PHB1, HNRNPH2, DCTN1, NIBAN1, PLIN4, YWHAB, RAB11B, SMPX, CD36, LOC100621389, GNB2, OXCT1, PDLIM1, C3,
GNAI2, LAMB1, GLO1, PSMC6, TPM2, ACSF2, PSMC3, ACOT9, EIF5A, RPL13A, EPB41L2, UBA1, YWHAQ, NPM1, HP1BP3, ILF3, MYH8, MIF, CAV1, ACSS1, HSPE1

Genes annotated directly: confidence 3, Cardiac proteome (93):
ACADL ACADM ACADSB ACADVL ACAT1 ACSL1 ACTG1 AGL AHNAK AIFM1 AK1 ALDOC ANXA2 ANXA5 ANXA6 APOA1 ATP1A1 ATP2A1 ATP5PB CAMK2D CASQ2 CAST CKMT2 COL14A1 COL6A3
COX5A COX5B COX6B1 CSRP3 CYC1 DLAT DLD DLST DPYSL2 ECHS1 EEF1A1 EEF2 ETFA ETFB FH GATD3 HADHB HK1 HSP90AB1 HSP90B1 HSPA5 HSPA9 IDH3A IDH3B IDH3G
IMMT IVD LDB3 LDHB LDHB-2 LMNA LOC106504545 MDH1 MSN MYL3 MYOM1 NDUFA9 NDUFV1 NEBL NNT ORM1 PDIA3 PEBP1 PGAM1 PGM1 PPIA PRDX3 PRDX6 PYGB RYR2
SDHA SDHB SLC25A3 SUCLA2 SUCLG2 TGM2 TLN1 TNNC1 TNNI3 TNNT2 TUBA4A TUFM UQCRC2 UQCRFS1 VCP VDAC1 VDAC2 YWHAZ

Genes annotated directly: confidence 4, Cardiac proteome (36):
GAPDH, TPI1, FLNC, TPM1, OGDH, HBB, CKM, GOT1, MYL4, HADHA, HADH, GPI, IDH2, CRYAB, HSPD1, MYOM2, NDUFS1, SLC25A4, PGK1, HSPA8, PDHB, ACAA2, SRL, PDHA1, UQCRC1,
ATP5PO, VCL, VIM, MDH2, SPTAN1, ENO3, LOC100737768, PYGM, DES, CYCS, GOT2
